Proteus syndrome
Mus musculus, Rat Genome Database disease ontology annotations

A syndrome characterized by highly variable, progressive features including asymmetric and disproportionate overgrowth of body parts, connective tissue nevi, epidermal nevi, dysregulated adipose tissue, vascular malformations, dysmorphic facies with seizures or intellectual disability, and tumors that has material basis in mosaicism for a somatic activating mutation in the AKT1 gene on chromosome 14q32.3. There is significant risk of deep vein thrombosis.

Identifier: DOID:13482
Synonyms: Elephant Man Disease; partial gigantism of hands and feet, nevi, hemihypertrophy, and macrocephaly; Proteus like syndrome
Parent terms: is a bone development disease; is a syndrome; is a Congenital Limb Deformities; is a Multiple Abnormalities
Child terms with annotated genes: Macrocephaly Mesodermal Hamartoma Spectrum (1)
Evidence codes: IAGP association of genotype and phenotype; ISO sequence orthology

Genes annotated directly (2):
- Pten (phosphatase and tensin homolog): ISO from CTD PMID:11748304; ISO from ClinVar PMID:12471211
- Akt1 (Akt serine/threonine kinase 1): IAGP from MouseDO; ISO from CTD; ISO from OMIM; 2 more
